# ZNF189 (zinc finger protein 189)

Organism: Homo sapiens
Source: ChEA3 tissue library, all tissues
Content: genes co-expressed with the factor in samples of this tissue

Co-expressed genes (300):
CTD-2540L5.9 ZNF844 HNRNPCP1 KARS1P2 PDE10A IL1RAPL2 ANKRD42 LRRC7 RP11-30B1.1 NUS1 NEMF RP11-164H5.1 RADX RP11-624D20.1 CACNA1F NUTM2E DUX4L26 RP11-677M14.5 RP11-568G11.4 FAT4 SMIM10 ACAP2 ATP6V1G1P7 RPL13P4 ZNF547
CT476828.20 PPP1R37 MECOM SATB2 ASXL3 RP11-166O4.4 B3GNT6 TRMT61B MCMBP RPL29P23 SNX13 CTD-2062A1.2 AC090958.1 ENPP7P10 SHLD2 TNFAIP1 FNDC3A KATNBL1 SACM1L DUSP3 CASK SMNDC1 E2F3 CCDC152 MKRN5P
BAZ2B AKAIN1 RAPGEF2 TCHP SLC11A2 UGDH KCNN3 ATP2B1 CDC42BPA DPY19L1P1 ZNF345 GPR22 HLF RHOU UBP1 ZNF658 RP11-463D19.2 RP11-435I10.3 PPP4R2 NRG4 MYO3A CSTF2T DHX40 PHKA2 ATP11C
ADCY10 CNTD1 ADGRF5P1 EGR1 C20orf96 ABI2 FOLH1B PER2 USP12 ELOA3DP RNF138P1 CDC42P1 KRT8P48 RP1-95L4.3 NRTN YES1P1 EPC2 LCA5L TP53INP2 TLL1 TOP2B LYRM9 EXPH5 PCNX4 NLRP9P1
TAFA1 ARRDC3 SCYL2 NELL2 RP11-317B17.4 AURKAP1 NFIA GOLGA1 PARD3B GLUL CTC-325H20.7 WNT8B AC092641.2 NCBP1 CT476828.21 CT476828.5 PTPRK NIPSNAP3B CDC27P1 MED26 USP7 AFDN ANAPC1P1 NIPSNAP2 CNOT8
PDZD2 METTL15 NUTM2B RP11-505K9.3 ETFDH DIP2C LATS1 CLHC1 GATA5 SLC22A23 AC068134.10 MEF2A ARIH2OS ARIH1 ENTPD3 ZBTB34 DDI2 CILK1 SLC4A10 PIGUP1 MACROD2 QKI TM9SF2 SLC10A7 GOLPH3
CDC42P2 FMNL2 PRKD1 GRK3 VAMP3 SMARCA1 CCNT2 SPDYE7P VPS36 PXK PPIG AL590763.16 FOXD4L5 RP11-203F10.6 ZFYVE16 LGR4 POTEB ACSS3 IL18R1 PNKP WDR59 FGF9 ESF1 HS2ST1 ZNF621
VPS54 EZH2 GRIA4 AFF4 PANX1 MARCKS TMX4 RP11-317B7.2 PPP1R12A ARSDP1 MDN1 SOCS4 WDFY3 RP11-1023L17.1 SGPP2 ALG9 RP11-173G21.1 POGK EPPIN ACSL4 ZFP69 TMEM47 AKAP6 PEG3 SEL1L
RP11-1264N5.1 LLNLR-304A6.2 TRAPPC11 TAB3 PANK3 DYNAP MRPL40P1 AC010091.1 SULT6B1 PDE12 ZFYVE9 BMPR2 ROCK2 ZNF322 ETAA1 MGAT2 PDZK1 ZNF761 NEK10 MTCO1P1 ZNF12 MIA2 TRIM6-TRIM34 IL6ST TANC1
HACD3 TNFRSF19 USP17L9P MOSPD2 TP53INP1 CCDC59 SMLR1 ASAH2B PHACTR2 STT3A NGLY1 ZNF275 MASP1 RBFOX1 RP11-296E7.1 CERS6 TRAPPC8 ARL5B GPC6 PHB1P13 CTA-313A17.2 SEC14L1P1 RP11-697N18.3 DHCR24 NF1
GLMP TPR C11orf65 A2M SERINC1 APOA1 KRT18P29 FLRT1 SECISBP2L CAST TF APOB DHX36 IL1R1 TIAM2 ATRN ABCA1 PTGES3P3 LRBA TMPRSS11E LRRC8B TEX28 PPP4R4 RPS6KA3 PCMTD2
SUPT20HL1 SUPT20H GATA6 ZNF705G SEC23IP C2orf72 NAGA SLC44A5 ZNF423 MICOS10P3 RALGAPA1 BEST3 RALB LYSMD4 MACF1 WDR11 MTND5P26 SF3B1 NHLRC2 CUX2 ARHGAP12 ZDHHC17 GCC2 EML1 SLCO2A1
